# striatal

Organism: Homo sapiens
Source: Harmonizome dataset Phosphosite Textmining Biological Term Annotations
Set type: biological term
Association: protein-biological term associations by occurrence of biological term in abstracts of publications describing phosphosite on protein
Measurement: association by text-mining

Genes (43):
- AKT1 (AKT serine/threonine kinase 1)
- ARFIP2 (ARF interacting protein 2)
- ARPP19 (cAMP regulated phosphoprotein 19)
- ARPP21 (cAMP regulated phosphoprotein 21)
- BMAL1 (basic helix-loop-helix ARNT like 1)
- CAMK2A (calcium/calmodulin dependent protein kinase II alpha)
- CHRM4 (cholinergic receptor muscarinic 4)
- CREB1 (cAMP responsive element binding protein 1)
- CTNNB1 (catenin beta 1)
- DLG2 (discs large MAGUK scaffold protein 2)
- FYN (FYN proto-oncogene, Src family tyrosine kinase)
- GRIA1 (glutamate ionotropic receptor AMPA type subunit 1)
- GRIN1 (glutamate ionotropic receptor NMDA type subunit 1)
- GRIN2B (glutamate ionotropic receptor NMDA type subunit 2B)
- GRM1 (glutamate metabotropic receptor 1)
- GSK3B (glycogen synthase kinase 3 beta)
- H3-3B (H3.3 histone B)
- HTT (huntingtin)
- KCNK2 (potassium two pore domain channel subfamily K member 2)
- KRAS (KRas proto-oncogene, GTPase)
- MAPK1 (mitogen-activated protein kinase 1)
- MAPK14 (mitogen-activated protein kinase 14)
- MAPK3 (mitogen-activated protein kinase 3)
- MECP2 (methyl-CpG binding protein 2)
- MTOR (mechanistic target of rapamycin kinase)
- NEFL (neurofilament light chain)
- OPRK1 (opioid receptor kappa 1)
- PDE10A (phosphodiesterase 10A)
- PDPK1 (3-phosphoinositide dependent protein kinase 1)
- PPP1R1A (protein phosphatase 1 regulatory inhibitor subunit 1A)
- PPP1R1B (protein phosphatase 1 regulatory inhibitor subunit 1B)
- PPP2R5D (protein phosphatase 2 regulatory subunit B'delta)
- PSMC5 (proteasome 26S subunit, ATPase 5)
- PTEN (phosphatase and tensin homolog)
- PTPN5 (protein tyrosine phosphatase non-receptor type 5)
- RAP1GAP (RAP1 GTPase activating protein)
- RPS6KB1 (ribosomal protein S6 kinase B1)
- SLC6A3 (solute carrier family 6 member 3)
- STAT3 (signal transducer and activator of transcription 3)
- STMN1 (stathmin 1)
- SYN1 (synapsin I)
- TH (tyrosine hydroxylase)
- TP53 (tumor protein p53)
